Organism: Drosophila melanogaster
Source: Gene Ontology annotations
Aspect: biological process
Evidence codes: IBA biological aspect of ancestor; IEA electronic annotation

Genes annotated directly (1):
- CG7573 (uncharacterized protein): involved in, IBA

Genes annotated directly: involved in, IEA; IBA (4):
- ste24b (ste24b prenyl protease type I)
- Sras (severas)
- ste24c (ste24c prenyl protease type I)
- ste24a (prenyl protease type I)

GO term: CAAX-box protein processing
The second process in a series of specific posttranslational modifications to the CAAX box region of CAAX box proteins, in which the last three amino acids of the protein (AAX) are removed by proteolysis.
Identifier: GO:0071586
Parent terms: is a protein processing; part of CAAX-box protein maturation
